GADL1 (Homo sapiens): relations recorded in curated interaction databases

GADL1 interacts with ANKMY2 (BioGRID) [PMID 33961781]; HSPA2 (BioGRID) [PMID 33961781]; HSPA8 (BioGRID) [PMID 33961781]; LGALS9 (BioGRID) [PMID 31995728]; OR10A4 (BioGRID) [PMID 33961781]; OR7A5 (BioGRID) [PMID 33961781]; PPP5C (BioGRID) [PMID 33961781]; RBM14 (BioGRID) [PMID 33961781].